resistance to chemicals: decreased (cadmium dichloride)
Nakaseomyces glabratus CBS 138, Candida Genome Database phenotype annotations

Parent terms: is a resistance to chemicals: decreased

Genes whose perturbation gives this phenotype (1):
- AP1: null, haploid, classical genetics PMID:17046176
